# Abnormal intervertebral disk morphology

Organism: Homo sapiens
Source: Human Phenotype Ontology gene annotations

Any structural abnormality of the intervertebral disk.

Genes with this phenotype in their diseases (24):
- ANKH (ANKH inorganic pyrophosphate transport regulator): Familial calcium pyrophosphate deposition (ORPHA:1416, very frequent)
- DLL3 (delta like canonical Notch ligand 3): Autosomal recessive spondylocostal dysostosis (ORPHA:2311, very frequent)
- GON7 (GON7 subunit of KEOPS complex): Galloway-Mowat syndrome (ORPHA:2065, occasional)
- HES7 (hes family bHLH transcription factor 7): Autosomal recessive spondylocostal dysostosis (ORPHA:2311, very frequent)
- HOXD13 (homeobox D13): VACTERL/VATER association (ORPHA:887, occasional)
- LAGE3 (L antigen family member 3): Galloway-Mowat syndrome (ORPHA:2065, occasional)
- LFNG (LFNG O-fucosylpeptide 3-beta-N-acetylglucosaminyltransferase): Autosomal recessive spondylocostal dysostosis (ORPHA:2311, very frequent)
- MESP2 (mesoderm posterior bHLH transcription factor 2): Autosomal recessive spondylocostal dysostosis (ORPHA:2311, very frequent)
- NUP107 (nucleoporin 107): Galloway-Mowat syndrome (ORPHA:2065, occasional)
- NUP133 (nucleoporin 133): Galloway-Mowat syndrome (ORPHA:2065, occasional)
- OSGEP (O-sialoglycoprotein endopeptidase): Galloway-Mowat syndrome (ORPHA:2065, occasional)
- PPP1CB (protein phosphatase 1 catalytic subunit beta): Noonan syndrome-like disorder with loose anagen hair (ORPHA:2701, occasional)
- RIPPLY2 (ripply transcriptional repressor 2): Autosomal recessive spondylocostal dysostosis (ORPHA:2311, very frequent)
- RNU4ATAC (RNA, U4atac small nuclear): Microcephalic osteodysplastic primordial dwarfism types I and III (ORPHA:2636, very frequent)
- SHOC2 (SHOC2 leucine rich repeat scaffold protein): Noonan syndrome-like disorder with loose anagen hair (ORPHA:2701, occasional)
- TBX6 (T-box transcription factor 6): Autosomal recessive spondylocostal dysostosis (ORPHA:2311, very frequent)
- TNFRSF11B (TNF receptor superfamily member 11b): Familial calcium pyrophosphate deposition (ORPHA:1416, very frequent)
- TP53RK (TP53 regulating kinase): Galloway-Mowat syndrome (ORPHA:2065, occasional)
- TPRKB (TP53RK binding protein): Galloway-Mowat syndrome (ORPHA:2065, occasional)
- TRPV4 (transient receptor potential cation channel subfamily V member 4): Metatropic dysplasia (ORPHA:2635, very frequent)
- WDR4 (WDR4 tRNA N7-guanosine methyltransferase non-catalytic subunit): Galloway-Mowat syndrome (ORPHA:2065, occasional)
- WDR73 (WD repeat domain 73): Galloway-Mowat syndrome (ORPHA:2065, occasional)
- XYLT2 (xylosyltransferase 2): Spondylo-ocular syndrome (ORPHA:85194, very frequent)
- YRDC (yrdC N6-threonylcarbamoyltransferase domain containing): Galloway-Mowat syndrome (ORPHA:2065, occasional)

Further genes annotated to more specific terms (27):
- ACP5 (acid phosphatase 5, tartrate resistant)
- BPNT2 (3'(2'), 5'-bisphosphate nucleotidase 2)
- CHST3 (carbohydrate sulfotransferase 3)
- COL2A1 (collagen type II alpha 1 chain)
- COL9A1 (collagen type IX alpha 1 chain)
- EXTL3 (exostosin like glycosyltransferase 3)
- FLNB (filamin B)
- FN1 (fibronectin 1)
- HGD (homogentisate 1,2-dioxygenase)
- LMNA (lamin A/C)
- LTBP3 (latent transforming growth factor beta binding protein 3)
- MAP3K7 (mitogen-activated protein kinase kinase kinase 7)
- MATN3 (matrilin 3)
- MIR140 (microRNA 140)
- MT-ATP8 (mitochondrially encoded ATP synthase 8)
- MT-TL1 (mitochondrially encoded tRNA leucine 1 (UUA/G))
- MYH3 (myosin heavy chain 3)
- NT5E (5'-nucleotidase ecto)
- PLCB3 (phospholipase C beta 3)
- RPS6KA3 (ribosomal protein S6 kinase A3)
- RRM2B (ribonucleotide reductase regulatory TP53 inducible subunit M2B)
- SLC26A2 (solute carrier family 26 member 2)
- SMAD2 (SMAD family member 2)
- SMAD3 (SMAD family member 3)
- TBX1 (T-box transcription factor 1)
- TMEM53 (transmembrane protein 53)
- TRAPPC2 (trafficking protein particle complex subunit 2)

Identifier: HP:0005108
Synonyms: Abnormality of the intervertebral disc; Abnormality of the intervertebral disk
Parent terms: is a Abnormality of the vertebral column
Child terms with annotated genes: Intervertebral space narrowing (13); Intervertebral disk calcification (3); Intervertebral disk degeneration (7); Herniation of intervertebral nuclei (2); Increased intervertebral space (6)
